Organism: Homo sapiens
Source: miEAA, miRPathDB GO Biological process mature

microRNAs (2):
hsa-miR-185-5p hsa-miR-9-5p

microRNA set: positive regulation of neurotrophin TRK receptor signaling pathway
